increased cellular ergosterol level
Schizosaccharomyces pombe, PomBase single-locus phenotype annotations

A cell phenotype observed in the vegetative growth phase of the life cycle in which the amount of ergosterol measured in a cell is higher than normal.

Identifier: FYPO:0002318
Synonyms: increased cellular ergosterol level during vegetative growth
Parent terms: is a increased cellular sterol level

Genes whose perturbation gives this phenotype (6):
- apl3 (AP-2 adaptor complex subunit Alp3): apl3delta (deletion, cell growth assay) PMID:22252817
- erg25 (C-4 methylsterol oxidase): erg25+ (wild_type, Overexpression, microscopy) PMID:31217286
- hhp2 (serine/threonine protein kinase (CK1 family) Hhp2): hhp2delta (deletion, Substance quantification) PMID:24327658
- mga2 (IPT/TIG ankyrin repeat-containing transcription regulator): mga2delta (deletion, Substance quantification) PMID:27053105
- php3 (CCAAT-binding factor complex subunit Php3): php3delta (deletion, cell growth assay) PMID:22252817
- spo9 (ER farnesyl pyrophosphate synthetase Erg20): spo9delta (deletion, Substance quantification) PMID:23145048
